Phenotype: Aspartylglucosaminuria
Species: Homo sapiens
Database: Human Phenotype Ontology gene annotations
Description: Excretion of excess amounts of aspartylglucosamine in the urine.
Identifier: HP:0012068
Synonyms: High urine aspartylglucosamine levels
Parent terms: is a Glycopeptiduria

Genes with this phenotype in their diseases (1):
- AGA (aspartylglucosaminidase): aspartylglucosaminuria (OMIM:208400); Aspartylglucosaminuria (ORPHA:93, very frequent)
